Organism: Candida albicans SC5314
Source: Gene Ontology annotations
Aspect: molecular function
Evidence codes: IBA biological aspect of ancestor

Genes annotated directly (1):
- ZTA1: enables, IBA

GO term: quinone reductase (NADPH) activity
Catalysis of the reaction: 2 a quinone + NADPH + H+ = 2 a 1,4-benzosemiquinone + NADP+.
Identifier: GO:0003960
Synonyms: NADPH:quinone reductase activity
Parent terms: is a NADPH dehydrogenase activity; is a oxidoreductase activity, acting on NAD(P)H, quinone or similar compound as acceptor
